Organism: Arabidopsis thaliana
Source: Plant Cistrome DAP-seq (O'Malley et al. 2016)
Assay: DAP-seq on native, methylated leaf genomic DNA
Peaks: 1726
Target rule: peak summit from 1,000 bp upstream to 200 bp downstream of the gene start

Genes with a peak near their start (954):
CIPK8, AT4G31510, ERD2, AT5G24060, CAM3, DER1, AT1G18460, AT1G71000, GR1, AT2G36030, AT5G18320, FBH3, KCO5, AT2G33180, AT5G27920, BAK1, NAC062, AT4G16630, GolS2, AT4G03010, MBD7, IDH-V, ALP, AT5G17000, TPPF,
AT5G64170, CRY3, AT4G16180, AFP2, JP630, AtLEA4-1, HTA8, AFB4, AT1G62420, AT5G38200, AT5G51740, AT3G09140, MEF20, AT4G00085, AT2G40600, AT5G57100, AT3G25060, AT4G13245, AT1G73390, AT2G36670, GLYI4, AT2G42970, 4CL2, BUB3.1, AT4G29590,
ATAF1, ATTPPA, LHCB2.3, AT1G18270, AT1G18773, TPPG, AT5G63290, AT5G65260, OPT3, AT2G40420, AT4G01865, AT1G24510, AT3G01570, AT5G45200, BBX27, AT3G16990, AT4G11570, RPS15AD, AT3G07250, AT3G03680, FUT4, MUR3, AT2G21510, GEA6, AT3G56320,
NHD1, AT2G13720, AT3G08790, AT1G09520, ACD2, TYRDC, AT1G08940, AT3G23080, AT3G03410, BTI2, EDL3, AIRP2, AT3G03180, AGO1, FAR1, PUM18, AT4G37480, PLPB, DGAT3, WNK6, CPR5, UBC32, OLEO1, PMAT1, AT3G59500,
PHS1, MAPKKK18, FIM1, AT4G23882, AT3G44950, NAC096, AT2G18340, AT3G42150, ATG8E, AT5G64430, EXPA9, AT2G46787, GBF2, CLPP5, AT5G26250, AT1G67856, AT5G40670, AT5G16470, AT3G17250, MYB12, PTAC3, BTI3, AT2G41312, TIM17-1, AT5G59960,
AT5G66580, AT2G30000, AGP2, CPK15, AT2G36300, AT1G73170, AT2G30600, AT1G75590, AT4G30060, AT3G11395, ABCG25, AT4G36820, AT3G14160, TIN1, ATH13, AT2G32220, AT5G20885, AT3G15940, CAF1b, AT4G02450, AT2G43480, AT1G11230, AT1G73885, AT5G55135, AT5G59990,
ABCI19, AT5G64970, c-NAD-MDH1, PP2-A15, RPK1, AT2G43240, OTLD1, AT3G18350, AT4G33625, GRXS13, AT1G02660, NAC032, AT3G21460, AT1G50890, CPA, MIOX2, AT5G39350, AT5G43830, TROL, AT1G76020, SPHK1, SKP2B, BAM2, AT4G21820, AT1G01240,
EXLA1, AT3G46020, AT2G47660, CYP79C1, KUP3, AT2G28730, GALS2, AT1G26380, AT5G62420, AT5G49555, YUC8, RKP, AT5G53490, MPK15, AT2G28940, AT3G41761, PSAE-1, AT3G57680, AT3G14330, AT2G45590, AGC2-1, AT3G59340, AT2G37290, AT2G32275, AT1G50000,
SRG3, CRR3, NAC090, AT4G16155, PDIL2-2, AT1G12451, AT1G22600, AT1G11480, MIR165a, GRF8, AT1G52415, LEA4-5, AT3G53830, AT1G13640, AT4G29950, FRO3, AT5G24580, LSF1, DGK3, AT4G01670, MES8, AT3G13310, AT1G13820, AT3G52800, AT4G02940,
AT1G30640, AT5G23280, ATLP-1, FER2, TBL45, AT5G58800, CYP705A20, AT2G45990, AGT2, AT2G18540, AT5G16980, NHX3, AT1G19650, AT3G53380, ITPK1, AT2G22145, AT4G36600, AT4G14500, ADK, AT4G16510, GI, PRA1.A3, SGR2, AT2G19310, SAR1B,
AT3G11415, AT1G04420, PSAH-1, HDA9, AUG6, PAP16, AT4G16190, EME1B, IAA5, KNAT4, AT2G01422, AT3G24929, ATSDI1, AT2G24130, AT5G43770, ABCF5, ABCB28, AT5G45630, EXL2, AT3G10510, AT3G56330, PMSR4, AT3G62260, AT5G39535, ALPHA-VPE,
AT1G18830, AT4G33700, AT3G50860, PSB27, AT5G40945, AT1G19660, AT4G29905, UNE11, AT5G63300, AT4G39795, VEL1, AT4G35850, AT5G05250, AT5G35660, DER2.1, AT5G21940, AT5G10980, AT1G07870, CH1, TAF14, AT2G42975, AT5G24970, POP2, CSLA01, AT1G64130,
RABA4a, ABCI21, TRP1, XERO1, AT5G36210, AT4G38940, AT1G04501, EXLA2, UNE18, AT5G02090, AT4G25620, AT2G41760, CALS1, ZCF37, PYRB, ATOEP16-2, ROPGEF6, AT1G77370, BBX29, AT1G71980, AT3G44400, AT1G63860, LPPgamma, AT4G13010, AT1G77220,
AT4G10730, AT5G65120, AT3G60690, TRM5, PLP3b, EMB2771, SIRANBP, AT4G36700, AT2G38905, AT3G03790, AT5G44310, SHV3, AT3G01860, APS1, AT3G53390, AT3G19390, AT5G05550, AT1G04560, AT5G22190, HEC1, AT3G01850, ftsh10, AT4G27657, AT3G03420, BTS,
APPR6, AT5G52990, AT4G09630, AT4G33560, AT2G37240, PSY1, AT5G65440, AT5G40340, AT2G01580, NPR3, AT3G02030, AtS40-3, LHB1B1, AT3G16280, RD20, AT5G58160, AT3G42148, AT3G58320, MIOX1, AT5G58570, AT3G16117, CIPK12, AMY3, AT4G16380, HSF3,
PANC, AT1G01830, AT1G21680, TOZ, AT3G16120, JAC1, AT1G04500, AT4G30490, AT3G56370, AT2G22241, BETA-OHASE 1, AT3G15290, AT3G06780, MSL2, ZIP7, ANTR2, AT1G02816, SPD1, SHL1, AT4G16500, AT5G52980, NYC1, AT3G21781, AT4G33980, AT3G18362,
GS1, CIPK16, AT3G60540, AT4G31340, KAI2, PCL1, HY2, CLS, HTA7, RMA2, AT5G43540, PUB9, AT3G29033, AT3G55930, AT3G49820, AT5G10340, UTR3, PSBQA, RAB18, AT1G56220, UNE5, DFR, AT1G77200, AT1G34420, AT1G27420,
AT5G19580, AT2G21300, AT5G58575, FACE2, NIMIN1, MPK20, AT3G24180, SPS3F, PIRL4, AT2G41870, AT2G19320, HVA22B, AT2G47740, PUB19, RPL27, AT2G44660, BAM1, AT3G54360, AT5G56100, DUF6, EGY2, PDIL1-1, AT3G27025, AT5G47400, AT2G45820,
LEA18, PEX11D, ABIL1, AT2G43390, AT3G46630, ACYB-2, TUA6, AT3G56360, AT3G61290, AT4G13530, NAC004, AT4G14620, NIP1;2, AT3G50650, AT1G19530, MIR164c, DRT112, SCPL49, AT5G55040, ALDH5F1, AT1G17615, AT3G11560, CAT2, AT5G47590, AT5G07090,
BOR5, ECP63, SAH7, NEK6, FBS1, STR18, AT5G23470, AT4G19140, PRR3, LHB1B2, AT1G23040, AT3G28430, AT1G11880, AT5G06980, ALG3, AT2G44230, AT1G73875, AT4G12680, BOA, AT2G01023, AT2G41190, NFD4, AT1G12600, TMAC2, AT1G14205,
AT3G61826, PFK2, AT3G08780, PSBP-1, AT1G68526, AT5G01380, PDV1, BBD1, MCCA, ABCB21, EXL4, ACX2, AT2G15695, AT1G24580, AT4G38401, HIT3, GDC1, AT5G53045, AT5G63190, AT1G24530, ABA2, AT1G30630, AT1G72100, STY8, AT3G63070,
AT1G20970, AAE17, MYB105, OTP81, AT1G68430, AT3G56140, HST, AT5G66050, UXS3, AT3G54366, SRF2, AT4G37895, AT3G50845, NAC076, SFH12, AT2G21960, AT4G12432, AT1G54870, AT2G18240, AT5G10070, AT5G16810, SEC22, AT3G09550, MEE62, AT4G22592,
AT1G78230, AT5G53270, AT5G67170, AT5G38000, AT5G45700, AT4G14730, AT1G32710, AT4G30500, AT1G01840, AT3G06840, AT1G56145, ATK1, HIRA, AT1G18770, PSAH2, AT5G64850, AT5G16920, AT1G73560, AT1G16740, AT5G17795, LBD1, AT5G55045, AT3G12320, AT5G15510, AT5G58720,
AT5G02811, ARP8, MPK5, AT3G20340, AT1G27000, AT3G55940, AT3G44190, DGD1, PPD1, AT4G24480, AT2G01080, SHD, PDIL1-6, AT5G10080, AT1G22110, EPS1, AT3G02960, THH1, AT1G77810, SOL1, AT2G34620, BMY3, AT5G24980, NDB2, PRR5,
PERK14, PDIL1-3, AT5G28060, AT4G38410, EX1, AT2G04865, AT1G74450, AT3G54000, AT2G41710, SAM1, AT5G07170, AT5G16460, AT3G10415, AT1G04320, AT5G67410, AT5G45690, AT1G74448, AT4G03150, AT4G21930, AT1G18940, WRKY54, p24beta2, AT3G60510, GAPCP-1, AT1G74140,
BBX28, AT5G18850, ERD10, MIPS1, GBF3, HSA32, ENOC, EIF4A-2, PABN1, AT3G58450, AT3G49796, NAC089, FED A, PSB28, AT2G20250, DJ1A, FKF1, SYN2, AT3G22440, AT2G16890, AT1G64050, EXPA16, AT4G18920, RPN12b, AT1G47970,
AT3G58440, AT5G66810, WRKY47, HMGB6, AT5G16120, AILP1, HGO, MGT7, AT1G23070, AT3G21600, AT5G09940, AT2G25460, AT1G11380, IAA28, SLK2, AT5G52950, LSU3, AT5G11090, AT5G65925, AT3G57020, RSH3, AT5G04000, AT1G19000, AT4G38810, AT3G50895,
ERF15, AT3G24518, AT1G07500, AT5G52960, AT4G23620, AT4G09750, AT3G61260, ECA4, AT4G30250, UP6, EDR2, AT1G73570, AT3G25160, AT3G01572, AT1G72510, AT1G10090, AT1G51355, FAD6, AT4G33905, AFP3, AT1G50732, AT1G61370, AT4G36560, AT1G19880, BBX32,
ABCI17, PSBQ-2, AT5G42570, AT3G15357, AT1G19310, PSBR, PEX12, RPL23AA, CYP72A15, AT5G47180, HTB11, AT5G56190, AT2G38820, AT2G46520, AT5G38780, BUG22, AT5G51980, ASIL2, CRF3, AT4G14622, NTL8, AT5G05220, AT3G53040, RHL2, CDF2,
IWS1, STP14, MC4, SEP2, RTNLB13, SIP4, AT2G43120, AT1G75730, AT5G18450, AT3G29720, AT5G44060, AT5G50460, AT1G58110, AT3G17520, AT3G53402, NAKR3, AT1G27990, AT5G33390, AT3G07260, AT3G14340, AT4G29600, MIOX4, AT3G29305, PYE, MGH3,
AT5G06970, PRN, LHCA1, AT1G25570, AT3G51000, AT1G67360, AT5G66650, AT1G69570, DAA1, TUA2, AT2G16592, AT1G52600, AT1G62181, AT3G59490, MTP11, GRP2B, AT2G47640, CRT1a, SHOC1, STY17, AT5G15500, AT2G20670, AT3G49540, AT3G27680, AT1G70380,
PLP3a, AT5G55180, AT4G01860, LTI65, AK3, AT1G23710, AT5G64180, PPa2, WRKY51, AT5G65300, AT1G42480, ACR1, AT1G07210, WRKY62, SAG20, AT2G45610, AT5G64505, ckl4, NMD3, AT1G21326, AT5G38710, AT3G50651, AT3G23700, COR413-PM1, AT4G14490,
AT3G52110, POD1, AT3G53400, AT5G42050, scpl25, AT1G52590, MIPS2, AT2G42560, AT3G14067, MAPR4, AT5G24880, RMA1, AT2G17760, AT1G52325, ETP1, CESA1, AT1G07080, AT1G21510, RTFL6, AT1G72820, AT3G45310, AT3G50850, AT1G53400, AT1G49460, AT5G06220,
AT3G29310, CPI1, LCR60, SPHK2, PSAE-2, AT2G35880, SQE6, AT4G33467, AT1G64120, NAC012, AT3G56350, COR27, PARC6, AT4G12130, AT5G55580, CIPK15, PRR9, EPC1, TOC1, ABCF2, GSTU9, CYCD1;1, AT5G40660, AT2G45730, IQD5,
Lhca5, TUB7, AT2G03700, 4CL1, FdC2, AT5G51110, AT1G02700, AT3G05460, AT4G11350, CRT1b, AT4G25580, AT3G51750, SMO1-2, AT4G23880, RAB28, IMPA-9, AT5G55950, AT4G35670, UBQ11, ATI1, AT3G16300, APR2, AT2G41750, AT4G01130, NET2C,
ALIS5, MAPKKK17, TET3, AT5G11870, AT3G06750, GDPD2, AT3G59350, AT4G21926, AT3G43110, IPK1, AT1G20890, SKIP6, AT1G70420, BRU6, AT1G52220, AT5G18470, AT2G34740, CLE40, HCF244, AT2G25310, AT3G18360, ETFQO, MIR417, DJ1B, AT3G50690,
EDA8, AT3G05260, NF-YB5, AT3G56050, GTE2, AT5G53440, AT5G58150, AT2G32020, IKU1, GPX6, SS3, AT1G15590, SDG14, AT1G79630, HON5, AT4G02005, AT4G23490, FMO, DIN10, HEME2, AT2G39851, AT1G02670, AT5G47550, PIN4, P58IPK,
AT4G21310, AT4G19130, AT5G23380, AT3G17530, AT2G46630, AT3G27870, TSPO, U3D, CRK41, Tic22-III, AT4G11560, ORG1, AT1G54860, HAOX2, AT4G13840, AT2G36200, AT3G51200, FBP, AER, PREP1, AT5G43550, AT5G11700, VAB1, AT1G69890, COR314-TM2,
SSP5, PRR7, AT5G10990, AAE14

Regulon: BZIP28 binding targets
Family: bZIP
Product: Basic-leucine zipper (bZIP) transcription factor family protein
GEO sample: GSM1925796
